Curated Gene Ontology annotations of one organism (part 1 of 3)
Evidence codes: EXP inferred from experiment; IDA direct assay; IMP mutant phenotype; IPI physical interaction; ISS sequence or structural similarity; NAS non-traceable author statement; TAS traceable author statement

11-cis retinal binding (molecular function, GO:0005502)
- OPN5 (Opsin-5): enables, ISS

ATP binding (molecular function, GO:0005524)
- P2RY1 (P2Y purinoceptor 1): enables, ISS

DNA binding, bending (molecular function, GO:0008301)
- HMGB1 (HMG box domain-containing protein): enables, ISS
- HMGB2 (High mobility group protein B2): enables, ISS
- HMGB3 (High mobility group protein B3): enables, ISS

DNA-binding transcription factor activity, RNA polymerase II-specific (molecular function, GO:0000981)
- POU1F1 (Pituitary-specific positive transcription factor 1): enables, ISS

DNA-binding transcription factor binding (molecular function, GO:0140297)
- EIF4E (Eukaryotic translation initiation factor 4E): enables, ISS
- SKIL (c-SKI SMAD4-binding domain-containing protein): enables, ISS
- SKI (SKI proto-onco): enables, ISS

G protein-coupled ADP receptor activity (molecular function, GO:0001621)
- P2RY1: enables, ISS

G protein-coupled photoreceptor activity (molecular function, GO:0008020)
- OPN5: enables, ISS
- LOC100547373 (G-protein coupled receptors family 1 profile domain-containing protein): enables, ISS
- OPN4 (G-protein coupled receptors family 1 profile domain-containing protein): enables, ISS

G protein-coupled receptor activity (molecular function, GO:0004930)
- LOC100548266 (G-protein coupled receptors family 1 profile domain-containing protein): enables, ISS

GTP binding (molecular function, GO:0005525)
- ARL1 (ADP-ribosylation factor-like protein 1): enables, ISS

GTPase activity (molecular function, GO:0003924)
- ARL1: enables, ISS
- GNA11 (Guanine nucleotide-binding protein subunit alpha-11): enables, ISS
- KRAS (GTPase KRas): enables, ISS

RNA polymerase II cis-regulatory region sequence-specific DNA binding (molecular function, GO:0000978)
- NRF1 (Nuclear respiratory factor 1 NLS/DNA-binding dimerisation domain-containing protein): enables, ISS

SMAD binding (molecular function, GO:0046332)
- LOC100542772 (PDZ domain-containing protein): enables, ISS

acrosin binding (molecular function, GO:0032190)
- turkinh1 (Kazal-like domain-containing protein): enables, IPI with UniProtKB:Q2UVH8 (occurs in seminal fluid) PMID:25930730

actin filament binding (molecular function, GO:0051015)
- CALD1 (Caldesmon, smooth muscle): enables, IPI with UniProtKB:P68135 PMID:16179973
- A7UMX5 (Synaptopodin 2 variant): enables, IPI with UniProtKB:P68135 PMID:16179973
- TPM3 (Tropomyosin 3): enables, IPI with UniProtKB:P68135 PMID:16179973

acylphosphatase activity (molecular function, GO:0003998)
- ACYP2 (Acylphosphatase-2): enables, ISS

all-trans retinal binding (molecular function, GO:0005503)
- OPN5: enables, ISS

all-trans-retinyl-ester hydrolase, 11-cis retinol forming activity (molecular function, GO:0052885)
- RPE65 (Retinoid isomerohydrolase): enables, ISS

amidase activity (molecular function, GO:0004040)
- ACR (Acrosin): enables, IDA PMID:20561916

amyloid-beta binding (molecular function, GO:0001540)
- TGFB2 (Transforming growth factor beta): enables, ISS

angiotensin type I receptor activity (molecular function, GO:0001596)
- AGTR1 (Type-1 angiotensin II receptor): enables, ISS

aralkylamine N-acetyltransferase activity (molecular function, GO:0004059)
- AANAT (Serotonin N-acetyltransferase): enables, ISS (occurs in pineal body)

aryl hydrocarbon receptor binding (molecular function, GO:0017162)
- ARNT (Aryl hydrocarbon receptor nuclear translocator): enables, ISS

beta-1 adrenergic receptor binding (molecular function, GO:0031697)
- LOC100542772: enables, ISS

beta1-adrenergic receptor activity (molecular function, GO:0004940)
- ADRB1 (Beta-1 adrenergic receptor): enables, IDA PMID:24663151; enables, ISS

bitter taste receptor activity (molecular function, GO:0033038)
- LOC104909416 (Taste receptor type 2): enables, IMP PMID:25180257

bubble DNA binding (molecular function, GO:0000405)
- HMGB1: enables, ISS

calcium ion binding (molecular function, GO:0005509)
- PPP3CB (Serine/threonine-protein phosphatase): enables, ISS
- SPOCK1 (SPARC/Testican calcium-binding domain-containing protein): enables, ISS
- TNNC1 (Troponin C, slow skeletal and cardiac muscles): enables, ISS

calmodulin binding (molecular function, GO:0005516)
- PPP3CB: enables, ISS

carbon monoxide binding (molecular function, GO:0070025)
- LOC100549708 (superoxide dismutase): enables, ISS

cardiolipin binding (molecular function, GO:1901612)
- RPE65: enables, ISS

catalytic activity (molecular function, GO:0003824)
- ASL1 (Delta-1 crystallin): NOT enables, TAS PMID:11258884

cell adhesion mediator activity (molecular function, GO:0098631)
- MCAM (Cell surface glycoprotein MUC18): enables, ISS

cell-cell adhesion mediator activity (molecular function, GO:0098632)
- MCAM: enables, ISS; enables, ISS (part of gizzard)

choline O-acetyltransferase activity (molecular function, GO:0004102)
- CHAT (Choline O-acetyltransferase): enables, ISS

core promoter sequence-specific DNA binding (molecular function, GO:0001046)
- ARNT: enables, ISS
- AHRR (Aryl hydrocarbon receptor repressor): enables, ISS

creatine kinase activity (molecular function, GO:0004111)
- CKB (creatine kinase): enables, ISS

cysteine-type endopeptidase inhibitor activity (molecular function, GO:0004869)
- SPOCK1: enables, ISS

cytokine activity (molecular function, GO:0005125)
- PRL (Prolactin): enables, TAS PMID:8902221
- Q98SP9 (Inhibin beta A chain): enables, ISS

cytoskeletal motor activator activity (molecular function, GO:0140660)
- TPM3: enables, IDA PMID:16179973

cytoskeletal motor inhibitor activity (molecular function, GO:0140661)
- A7UMX5: enables, IDA PMID:16179973

demethylase activity (molecular function, GO:0032451)
- CYP3A37 (Cytochrome P450 3A): enables, ISS

dopamine binding (molecular function, GO:0035240)
- DRD1 (D(1A) dopamine receptor): enables, NAS PMID:12535623
- DRD2 (D(2) dopamine receptor): enables, NAS PMID:12535623

enzyme activator activity (molecular function, GO:0008047)
- ARL1: enables, ISS

enzyme binding (molecular function, GO:0019899)
- PPP3CB: enables, ISS
- EIF4E: enables, ISS

eukaryotic initiation factor 4G binding (molecular function, GO:0031370)
- EIF4E: enables, ISS

extracellular matrix binding (molecular function, GO:0050840)
- MCAM: enables, ISS

fatty acid elongase activity (molecular function, GO:0009922)
- ELOVL2 (Elongation of very long chain fatty acids protein 2): enables, IMP PMID:24919687
- Elovl5 (Elongation of very long chain fatty acids protein 5): enables, IMP PMID:24919687
- Elovl2 (Elongation of very long chain fatty acids protein 2): enables, IMP PMID:24919687

fibroblast growth factor binding (molecular function, GO:0017134)
- GPC1 (Glypican-1): enables, TAS PMID:24036479
- Q6QA54 (Glypican-1): enables, TAS PMID:24036479

follicle-stimulating hormone activity (molecular function, GO:0016913)
- CGA (Glycoprotein hormones alpha chain): enables, ISS

four-way junction DNA binding (molecular function, GO:0000400)
- HMGB1: enables, ISS
- HMGB2: enables, ISS
- HMGB3: enables, ISS

glutathione transferase activity (molecular function, GO:0004364)
- GSTA1.3 (glutathione transferase): enables, IDA PMID:23613737
- GSTA1.2 (glutathione transferase): enables, IDA PMID:23613737
- GSTA4 (glutathione transferase): enables, IDA PMID:23613737
- GSTA2 (glutathione transferase): enables, IDA PMID:23613737
- GSTA3 (glutathione transferase): enables, IDA PMID:23613737
- GSTA1.1 (glutathione transferase): enables, IDA PMID:23613737

glyceraldehyde-3-phosphate dehydrogenase (NAD+) (phosphorylating) activity (molecular function, GO:0004365)
- GAPDH (Glyceraldehyde-3-phosphate dehydrogenase): enables, ISS

glycosaminoglycan binding (molecular function, GO:0005539)
- LOC100543835 (ZP domain-containing protein): enables, ISS
- LYZ (Lysozyme C): enables, IDA PMID:886621

gonadotropin-releasing hormone receptor binding (molecular function, GO:0031530)
- Q6GVR1 (Progonadoliberin-1): enables, ISS

heparan sulfate proteoglycan binding (molecular function, GO:0043395)
- SDC4 (Syndecan): enables, IDA (occurs in skeletal muscle satellite cell) PMID:22203420
- Q5I5K4 (Syndecan): enables, IDA (occurs in skeletal muscle satellite cell) PMID:22203420
- FGF2 (Fibroblast growth factor): enables, TAS PMID:24036479

heparin binding (molecular function, GO:0008201)
- SPP1 (Secreted phosphoprotein 1): enables, ISS

hyaluronan synthase activity (molecular function, GO:0050501)
- HAS2 (Hyaluronan synthase 2): enables, ISS

identical protein binding (molecular function, GO:0042802)
- MCAM: enables, ISS (part of gizzard)
- SDC4: enables, IDA (occurs in skeletal muscle satellite cell) PMID:22203420
- Q5I5K4: enables, IDA (occurs in skeletal muscle satellite cell) PMID:22203420
- TGFB3 (Transforming growth factor beta): enables, ISS
- ADRB1: enables, IPI with UniProtKB:P07700 PMID:23435379

lysozyme activity (molecular function, GO:0003796)
- LYZ: enables, IDA PMID:5440837

macrophage migration inhibitory factor binding (molecular function, GO:0035718)
- CD74 (Thyroglobulin type-1 domain-containing protein): enables, ISS

metalloendopeptidase inhibitor activity (molecular function, GO:0008191)
- SPOCK1: enables, ISS

microtubule binding (molecular function, GO:0008017)
- GAPDH: enables, ISS

molecular function inhibitor activity (molecular function, GO:0140678)
- P68390 (Ovomucoid): enables, EXP PMID:14672690

myosin II binding (molecular function, GO:0045159)
- CALD1: enables, ISS

myosin binding (molecular function, GO:0017022)
- CALD1: enables, IPI with UniProtKB:P02562 PMID:16179973
- A7UMX5: enables, IPI with UniProtKB:P02562 PMID:16179973

neuropeptide hormone activity (molecular function, GO:0005184)
- VIP (VIP peptides): enables, ISS; enables, TAS PMID:17045993

nitrite reductase activity (molecular function, GO:0098809)
- MB (Myoglobin): enables, ISS

non-sequence-specific DNA binding, bending (molecular function, GO:0044378)
- HMGB1: enables, ISS

nuclear estrogen receptor activity (molecular function, GO:0030284)
- ESR1 (Estrogen receptor): enables, ISS

nuclear receptor activity (molecular function, GO:0004879)
- AHR (PAS domain-containing protein): enables, ISS

oxygen binding (molecular function, GO:0019825)
- LOC100549708: enables, ISS

oxygen carrier activity (molecular function, GO:0005344)
- MB: enables, ISS

oxysterol binding (molecular function, GO:0008142)
- VDAC2 (Non-selective voltage-gated ion channel VDAC2): enables, ISS

peptide binding (molecular function, GO:0042277)
- CRIP1 (LIM zinc-binding domain-containing protein): enables, ISS

peptide hormone binding (molecular function, GO:0017046)
- LOC100548266: enables, ISS

peptidyl-cysteine S-nitrosylase activity (molecular function, GO:0035605)
- GAPDH: enables, ISS

peroxidase activity (molecular function, GO:0004601)
- MB: enables, ISS

phosphatase binding (molecular function, GO:0019902)
- LOC100542772: enables, ISS

phosphatidate cytidylyltransferase activity (molecular function, GO:0004605)
- CDS1 (Phosphatidate cytidylyltransferase): enables, ISS

phosphatidylcholine binding (molecular function, GO:0031210)
- RPE65: enables, ISS

phosphatidylinositol-3-phosphate phosphatase activity (molecular function, GO:0004438)
- MTMR1 (phosphatidylinositol-3,5-bisphosphate 3-phosphatase): enables, ISS

phosphatidylinositol-4,5-bisphosphate phospholipase C activity (molecular function, GO:0004435)
- PLCB2 (Phosphoinositide phospholipase C): enables, IDA PMID:8687401
- Q91086 (1-phosphatidylinositol 4,5-bisphosphate phosphodiesterase): enables, IDA PMID:8687401

phosphatidylserine binding (molecular function, GO:0001786)
- RPE65: enables, ISS

phospholipase D activator activity (molecular function, GO:1990583)
- ARL1: enables, ISS

photoreceptor activity (molecular function, GO:0009881)
- opn4 (G-protein coupled receptors family 1 profile domain-containing protein): enables, TAS PMID:23453962

protease binding (molecular function, GO:0002020)
- HGFAC (Uncharacterized protein): enables, IPI with UniProtKB:Q5GMQ7 (occurs in seminal fluid) PMID:25930730
- turkinh1: enables, IPI with UniProtKB:G1NJS7, UniProtKB:Q800Y7 (occurs in seminal fluid) PMID:25930730

protein binding (molecular function, GO:0005515)
- Q800Y7 (Hepatocyte growth factor activator): enables, IPI with UniProtKB:Q5GMQ7 (occurs in seminal fluid) PMID:25930730
- ACR: enables, IPI with UniProtKB:Q5GMQ7 (occurs in seminal fluid) PMID:25930730

protein domain specific binding (molecular function, GO:0019904)
- SKIL: enables, ISS
- SKI: enables, ISS

protein heterodimerization activity (molecular function, GO:0046982)
- ARNT: enables, ISS
- AHRR: enables, ISS

protein homodimerization activity (molecular function, GO:0042803)
- Q5I5K4: enables, TAS PMID:24036479
- SKIL: enables, ISS
- RHO (Rhodopsin): enables, ISS
- NRF1: enables, ISS
- TGFB2: enables, ISS
- SKI: enables, ISS

protein kinase C binding (molecular function, GO:0005080)
- SDC4: enables, TAS PMID:24036479
- Q5I5K4: enables, TAS PMID:24036479

protein phosphatase 2B binding (molecular function, GO:0030346)
- PPP3CB: enables, ISS

protein tyrosine kinase activity (molecular function, GO:0004713)
- LOC100539811 (Focal AT domain-containing protein): enables, IDA (occurs in skeletal muscle satellite cell) PMID:22272563
- LOC104910480 (Protein kinase domain-containing protein): enables, IDA (occurs in skeletal muscle satellite cell) PMID:22272563

receptor ligand activity (molecular function, GO:0048018)
- GH (Somatotropin): enables, ISS
- LOC100303681 (Somatotropin): enables, ISS

sequence-specific DNA binding (molecular function, GO:0043565)
- SKIL: enables, ISS
- SKI: enables, ISS

serine-type endopeptidase activity (molecular function, GO:0004252)
- HGFAC: enables, IDA PMID:25930730
- Q800Y7: enables, IDA PMID:25930730

serine-type endopeptidase inhibitor activity (molecular function, GO:0004867)
- P68390: enables, IDA PMID:13944692
- turkinh1: enables, IDA (has input UniProtKB:Q800Y7; has input UniProtKB:G1NJS7) PMID:25930730
- LOC100543636 (Kazal-like domain-containing protein): enables, IDA PMID:25253733

signaling receptor activity (molecular function, GO:0038023)
- DRD1: enables, NAS PMID:12535623; enables, IMP PMID:19540238
- DRD2: enables, NAS PMID:12535623; enables, TAS PMID:19540238

signaling receptor binding (molecular function, GO:0005102)
- TGFB2: enables, ISS

signaling receptor complex adaptor activity (molecular function, GO:0030159)
- LOC100542772: enables, ISS

sodium ion binding (molecular function, GO:0031402)
- ADRB1: enables, IDA PMID:24663151

structural constituent of eye lens (molecular function, GO:0005212)
- ASL1: enables, TAS PMID:11258884

supercoiled DNA binding (molecular function, GO:0097100)
- HMGB1: enables, ISS

syndecan binding (molecular function, GO:0045545)
- PRKCA (Protein kinase C alpha type): enables, TAS PMID:24036479

transcription corepressor activity (molecular function, GO:0003714)
- HDAC3 (Histone deacetylase 3): enables, ISS

transforming growth factor beta binding (molecular function, GO:0050431)
- TGFBR2 (Serine/threonine-protein kinase receptor): enables, ISS
- LOC100543835: enables, ISS
- TGFB3: enables, ISS
- TGFBR1 (Serine/threonine-protein kinase receptor): enables, ISS

transforming growth factor beta receptor activity, type I (molecular function, GO:0005025)
- TGFBR1: enables, ISS

transforming growth factor beta receptor activity, type III (molecular function, GO:0070123)
- LOC100543835: enables, ISS

transforming growth factor beta receptor binding (molecular function, GO:0005160)
- TGFB2: enables, ISS

transmembrane signaling receptor activity (molecular function, GO:0004888)
- LOC100548266: enables, ISS

triacylglycerol lipase activity (molecular function, GO:0004806)
- A0MBZ6 (Pancreatic lipase-related protein 2): enables, IMP PMID:23977086
- TPL (Triacylglycerol lipase): enables, IMP PMID:23977086

type 1 vasoactive intestinal polypeptide receptor binding (molecular function, GO:0031891)
- VIP: enables, ISS

type I transforming growth factor beta receptor binding (molecular function, GO:0034713)
- TGFBR2: enables, ISS
- TGFB3: enables, ISS

type II activin receptor binding (molecular function, GO:0070699)
- LOC100542772: enables, ISS

type II transforming growth factor beta receptor binding (molecular function, GO:0005114)
- TGFB3: enables, ISS
- TGFB2: enables, ISS

type III transforming growth factor beta receptor binding (molecular function, GO:0034714)
- TGFB3: enables, ISS
- TGFB2: enables, ISS

tyrosine 3-monooxygenase activity (molecular function, GO:0004511)
- TH (Tyrosine 3-monooxygenase): enables, ISS

vinculin binding (molecular function, GO:0017166)
- PXN (Paxillin): enables, ISS

voltage-gated monoatomic ion channel activity (molecular function, GO:0005244)
- VDAC2: enables, ISS (has input chloride; has input potassium(1+))

zinc ion binding (molecular function, GO:0008270)
- CRIP1: enables, ISS
- P68498 (Metallothionein): enables, IDA PMID:3099306

A band (cellular component, GO:0031672)
- MYBPH (Myosin-binding protein H): located in, ISS (part of myotube); located in, ISS (part of cardiac Purkinje fiber; part of myocardium of ventricle)

Golgi apparatus (cellular component, GO:0005794)
- ARL1: located in, ISS

Golgi membrane (cellular component, GO:0000139)
- DRD2: located in, ISS

Z disc (cellular component, GO:0030018)
- PDLIM3 (PDZ and LIM domain protein 3): located in, ISS

actin cytoskeleton (cellular component, GO:0015629)
- PDLIM3: located in, ISS

actin filament (cellular component, GO:0005884)
- CALD1: located in, IDA PMID:16179973
- A7UMX5: located in, IDA PMID:16179973
- TPM3: located in, IDA PMID:16179973

activin A complex (cellular component, GO:0043509)
- Q98SP9: part of, ISS

apical cytoplasm (cellular component, GO:0090651)
- LOC100543636: located in, IDA (part of epididymis epithelium) PMID:25253733

apical part of cell (cellular component, GO:0045177)
- G1NMB4 (G-protein coupled receptors family 1 profile domain-containing protein): located in, ISS (part of proventriculus; part of mesentery of jejunum; part of ileal epithelium; part of caecum epithelium; part of nerve fiber)
- LOC100543573 (Zona pellucida sperm-binding protein 3): located in, ISS (part of granulosa cell)

aryl hydrocarbon receptor complex (cellular component, GO:0034751)
- ARNT: part of, ISS

axon (cellular component, GO:0030424)
- LOC100547373: located in, ISS
- CHRNB2 (Neuronal acetylcholine receptor subunit beta-2): located in, ISS (part of midbrain; part of diencephalic nucleus; part of neuropil)
- GNRH1 (Progonadoliberin-1): located in, ISS (part of nerve fiber; part of median eminence of neurohypophysis; part of preoptic periventricular nucleus; part of paraventricular nucleus of hypothalamus; part of arcuate nucleus of hypothalamus)
- Q6GVR1: located in, ISS (part of nerve fiber; part of median eminence of neurohypophysis; part of preoptic periventricular nucleus; part of paraventricular nucleus of hypothalamus; part of arcuate nucleus of hypothalamus)
- LOC100303707 (G-protein coupled receptors family 1 profile domain-containing protein): located in, ISS
- CHRNA7 (Neuronal acetylcholine receptor subunit alpha-7): located in, ISS (part of midbrain; part of diencephalic nucleus; part of neuropil)

basolateral plasma membrane (cellular component, GO:0016323)
- MCAM: located in, ISS (part of simple columnar epithelial cell; exists during trachea development; exists during esophagus development)

bicellular tight junction (cellular component, GO:0005923)
- LOC100542772: located in, ISS

calcineurin complex (cellular component, GO:0005955)
- PPP3CB: part of, ISS

cell body (cellular component, GO:0044297)
- ACTA2 (Actin alpha 2, smooth muscle): located in, ISS (part of mesenchymal stem cell)
- LOC100303707: located in, ISS
- LOC100303693 (Actin alpha cardiac muscle 1): located in, ISS (part of mesenchymal stem cell)

cell body membrane (cellular component, GO:0044298)
- OPN4: located in, ISS (part of ganglionic layer of retina)

cell leading edge (cellular component, GO:0031252)
- CSRP1 (Cysteine and glycine-rich protein 1): located in, ISS

cell periphery (cellular component, GO:0071944)
- POPDC1 (POPDC1-3 domain-containing protein): located in, ISS (part of epicardium; part of epithelium; part of tunica media of artery)

cell surface (cellular component, GO:0009986)
- CD74: located in, ISS

cell-cell contact zone (cellular component, GO:0044291)
- FLCN (Folliculin): colocalizes with, ISS

ciliary basal body (cellular component, GO:0036064)
- G1N5E0 (G-protein coupled receptors family 1 profile domain-containing protein): located in, ISS (part of pineal body)

cone matrix sheath (cellular component, GO:0090658)
- RBP3 (Retinol-binding protein 3): located in, IDA PMID:21935947

cytolytic granule (cellular component, GO:0044194)
- LECT2 (Myeloid protein 1): located in, ISS
- GUSB (Beta-glucuronidase): located in, ISS

cytoplasm (cellular component, GO:0005737)
- OPN5: located in, ISS
- TXLNB (Taxilin beta): located in, ISS (part of myotube; part of muscle spindle; part of muscle cell; part of skeletal muscle tissue; part of cardiac muscle tissue)
- CSRP1: located in, ISS
- AHR: located in, ISS
- FLCN: located in, ISS
- AVPR1B (G-protein coupled receptors family 1 profile domain-containing protein): located in, ISS (part of adenohypophysis)
- ARL1: located in, ISS
- CRIP1: located in, ISS
- CHRNB2: located in, ISS (part of midbrain; part of diencephalic nucleus; part of neuropil)
- RACK1 (Small ribosomal subunit protein RACK1): located in, ISS
- AQP5 (Aquaporin-5): located in, ISS (part of crypt of Lieberkuhn of jejunum)
- ACTA2: located in, ISS (part of mesenchymal stem cell)
- POPDC1: located in, ISS
- ZYX (Zyxin): located in, ISS
- GNA11: located in, ISS
- EIF4E: located in, ISS
- HSP90AA1 (Histidine kinase/HSP90-like ATPase domain-containing protein): located in, ISS
- LOC100551071 (Glucocorticoid receptor): located in, ISS
- TH: located in, ISS (part of adrenal medulla)
- LYZ: located in, IDA PMID:886621; located in, IDA PMID:5440837
- SPOCK1: located in, ISS
- LOC100542772: located in, ISS
- turkinh1: located in, IDA (part of testis; part of spermatocyte; part of epididymis epithelium; part of simple columnar epithelial cell; part of basal cell) PMID:25930730; located in, IDA PMID:25253733
- KRAS: located in, ISS
- GAPDH: located in, ISS
- EIF2S1 (Eukaryotic translation initiation factor 2 subunit 1): located in, ISS
- LOC100549708: located in, ISS (part of pigmented layer of retina; part of outer plexiform layer of retina; part of retinal ganglion cell; part of camera-type eye photoreceptor cell)
- LOC100543636: located in, IDA (part of testis; part of sperm; part of Sertoli cell; part of vas deferens epithelium) PMID:25253733
- CHRNA7: located in, ISS (part of midbrain; part of diencephalic nucleus; part of neuropil)
- MTMR1: located in, ISS
- LOC100303693: located in, ISS (part of mesenchymal stem cell)

cytoplasmic side of plasma membrane (cellular component, GO:0009898)
- KRAS: located in, ISS

cytoskeleton (cellular component, GO:0005856)
- LOC100542800 (Uncharacterized protein): located in, ISS
- Q58J72 (Beta-actin): located in, ISS

cytosol (cellular component, GO:0005829)
- Q6W5H0 (EF-hand domain-containing protein): located in, TAS
- GSTA1.3: located in, IDA (part of liver) PMID:23613737
- GSTA1.2: located in, IDA (part of liver) PMID:23613737
- GSTA4: located in, IDA (part of liver) PMID:23613737
- GSTA2: located in, IDA (part of liver) PMID:23613737
- CALM1 (EF-hand domain-containing protein): located in, TAS
- PLCB2: located in, IDA PMID:8687401
- Q91086: located in, IDA PMID:8687401
- GSTA3: located in, IDA (part of liver) PMID:23613737
- GSTA1.1: located in, IDA (part of liver) PMID:23613737
- LOC100551128 (Photolyase/cryptochrome alpha/beta domain-containing protein): located in, ISS (part of pineal body; part of pinealocyte)
- GAPDH: located in, ISS
- MYLK (Myosin light chain kinase, smooth muscle): located in, TAS

dendrite (cellular component, GO:0030425)
- CHRNB2: located in, ISS (part of midbrain; part of diencephalic nucleus; part of neuropil)
- CHRNA7: located in, ISS (part of midbrain; part of diencephalic nucleus; part of neuropil)

Organism: Meleagris gallopavo
